mammary Paget's disease
Danio rerio, Alliance of Genome Resources disease annotations

A breast adenocarcinoma that has material basis in epidermal Paget cells, which are malignant glandular epithelial cells with abundant and clear cytoplasm, usually containing mucin, and pleomorphic and hyperchromatic nucleus.

Identifier: DOID:3443
Synonyms: mammary Paget disease; Paget's disease; Paget's Disease of Breast; Paget's Disease of the Breast; Paget's disease of the nipple; Paget's disease of the nipple and areola
Parent terms: is a ductal carcinoma in situ; is a breast adenocarcinoma; is a breast carcinoma in situ
Evidence codes: IEA electronic annotation

Associated genes (1):
- erbb2 (erb-b2 receptor tyrosine kinase 2): implicated via orthology, IEA based on ERBB2 (Hsa)
